GO term: cellular response to dsRNA
Species: Macaca mulatta
Database: Gene Ontology annotations
Description: Any process that results in a change in state or activity of a cell (in terms of movement, secretion, enzyme production, gene expression, etc.) as a result of a double-stranded RNA stimulus.
Identifier: GO:0071359
Synonyms: cellular response to double-stranded RNA
Parent terms: is a response to dsRNA; is a cellular response to nitrogen compound
Child terms with annotated genes: cellular response to exogenous dsRNA (12)
Aspect: biological process
Evidence codes: IEA electronic annotation

Genes annotated directly (3):
- RIOK3 (RIO kinase 3): involved in, IEA
- IFNB1 (interferon beta 1): involved in, IEA
- PDE12 (phosphodiesterase 12): involved in, IEA

Further genes annotated to more specific terms (12):
ZC3HAV1, OAS1, DHX9, PQBP1, MAVS, STING1, ZCCHC3, OAS3, MUL1, IFIT1, CGAS, RIGI
